Organism: Danio rerio
Source: ZFIN single-gene phenotypes, by affected structure or process
Aspect: zebrafish anatomy
Further genes annotated only to more specific terms: 738

Genes whose perturbation gives this phenotype (4):
- traf4a (tnf receptor-associated factor 4a): (adherens junction organization disrupted) traf4a<ca301/ca301>; zf460Tg ZDB-PUB-180703-2; (adherens junction organization disrupted) zf460Tg + MO2-traf4a ZDB-PUB-180703-2
- esr2a (estrogen receptor 2a): (ventral region hypertrophic) WT + MO2-esr2a ZDB-PUB-110110-11
- mmp13a.1 (matrix metallopeptidase 13a, tandem duplicate 1): (hyperplastic) AB + MO2-mmp13a.1 ZDB-PUB-070907-18
- spint1a (serine peptidase inhibitor, Kunitz type 1 a): (protruding) WT + MO2-spint1a ZDB-PUB-150528-2; (protruding) spint1a<hi2217Tg/hi2217Tg> ZDB-PUB-150528-2; (neutrophil increased amount) WT + MO2-spint1a ZDB-PUB-150528-2

Phenotype: epithelium
Portion of tissue, that consists of one or more layers of epithelial cells connected to each other by cell junctions and which is underlain by a basal lamina.
Identifier: ZFA:0001486
Parent terms: is a portion of tissue
Child terms with annotated genes: epidermis (93); retinal pigmented epithelium (142); olfactory epithelium (29); oral epithelium (3); thymus primordium (15); periderm (9); lens epithelium (28); primitive olfactory epithelium (1); unilaminar epithelium (142); dermomyotome (3); macula communis (53); corneal epithelium (15); corneal endothelium (4); gut epithelium (84); dental epithelium (2); thymic epithelium (4); seminiferous epithelium (1); otic epithelium (57); epithelial cell (330); goblet cell (13)
